Organism: Mus musculus
Source: miEAA, miRTarBase mature

microRNAs (7):
mmu-miR-34b-5p, mmu-miR-297b-5p, mmu-miR-297c-5p, mmu-miR-297a-5p, mmu-miR-3076-3p, mmu-miR-342-3p, mmu-miR-1264-5p

microRNA set: Cpne3
